# cardiac muscle cell differentiation

Organism: Rattus norvegicus
Source: Gene Ontology annotations
Aspect: biological process
Evidence codes: IBA biological aspect of ancestor; IDA direct assay; IEA electronic annotation; IEP expression pattern; ISO sequence orthology; ISS sequence or structural similarity

The process in which a cardiac muscle precursor cell acquires specialized features of a cardiac muscle cell. Cardiac muscle cells are striated muscle cells that are responsible for heart contraction.

Genes annotated directly (13):
- Calr (calreticulin): involved in, IEP PMID:9011638
- Myocd (myocardin): involved in, IBA; IEA; ISO
- Cacybp (calcyclin binding protein): involved in, IDA PMID:16440310
- Cby1 (chibby 1, beta catenin antagonist): involved in, ISS; ISO
- Sik1 (salt-inducible kinase 1): involved in, ISS; IEA; ISO
- Tbx5 (T-box transcription factor 5): acts upstream of or within, ISO | involved in, ISO
- Timm44 (translocase of inner mitochondrial membrane 44): involved in, IEP PMID:12388124
- Ifitm3 (interferon induced transmembrane protein 3): involved in, IEP PMID:22021094
- Syne1 (spectrin repeat containing nuclear envelope protein 1): involved in, IEP PMID:25339194
- Akap13 (A-kinase anchoring protein 13): involved in, ISS; ISO
- Gata4 (GATA binding protein 4): acts upstream of or within, ISO | involved in, IEP PMID:20486789
- Asb2 (ankyrin repeat and SOCS box-containing 2): involved in, ISS; IEA; ISO
- Nkx2-5 (NK2 homeobox 5): acts upstream of or within, ISO | involved in, IEP PMID:20486789; ISO

Genes annotated directly: involved in, IEA; ISO (4):
- Alpk3 (alpha-kinase 3)
- Kdm6b (lysine demethylase 6B)
- Mesp1 (mesoderm posterior bHLH transcription factor 1)
- Sirt6 (sirtuin 6)

Genes annotated directly: acts upstream of or within, ISO (22):
Abcb1a Abcc2 Abcg2 Acadm Arid1a C16h10orf71 Carmn Cripto Ctcf Foxp1 Gata6 Greb1l Ift20 Ift88 Itgb1 Mef2c Nox4 Pitx2 Slc9a1 Sox6 Tbx3 Tsc1

Genes annotated directly: involved in, ISO (4):
Grem1, Bmp2, Nrg1, Bmp4

Further genes annotated to more specific terms (87):
Ttn, Rxrb, Map2k4, Myh11, Meis1, Prickle1, Shox2, Mylk3, Lrrc10, Sgcd, Prox1, Nppb, Mir214, Speg, Agtr2, Mir199a2, Irx3, Prkg1, Myh10, Nrap, Maml1, Mtor, Myh6, Camk2d, Tcap,
Fhod3, Sgcb, Bmpr1a, Adra1a, Naglu, Rxra, Atg5, Mir24-1, Lmna, Hey2, Cxadr, Mir23b, Alpk2, Ang2, Nebl, Zmpste24, Fhl2, Met, Atg7, Sorbs2, Mir24-2, Actn2, Csrp3, Cdk1, Mir21,
Pdgfrb, Nppa, Srf, Xirp1, Wnt3a, Bmp10, Rarb, Tbx18, Popdc1, Plec, Slc8a1, Acvr1, Adra1b, Large1, Rara, Mir195, Mir23a, Dicer1, Gsk3b, Vegfa, Hdac2, Popdc2, Cav3, Isl1, Myo18b,
Hnrnpu, Wt1, Pdgfra, Pdlim5, Adprhl1, Actc1, Ccnb1, Mir208a, Nkx2-6, Agt, Myl2, Kcnj8

Identifier: GO:0055007
Synonyms: cardiomyocyte differentiation
Parent terms: is a cardiocyte differentiation; is a striated muscle cell differentiation; part of cardiac muscle tissue development
Child terms with annotated genes: atrial cardiac muscle cell differentiation (2); ventricular cardiac muscle cell differentiation (19); cardiac muscle cell development (88); cardiac pacemaker cell differentiation (12); cardiac muscle cell fate commitment (7); His-Purkinje system cell differentiation (4)
